Organism: Homo sapiens
Source: Enrichr library ARCHS4 TFs Coexp
Set type: genes whose expression correlates most with the named gene across public RNA-seq samples
Resource: http://amp.pharm.mssm.edu/archs4

Genes (299):
ACAP2, AFF4, AGTPBP1, AHCTF1, AIDA, AKAP11, AMOT, ANAPC1, AP1G1, APPBP2, APPL1, ARFGEF1, ARHGAP19, ARHGAP5, ARL5A, ARL5B, ARPP19, ASH1L, ATG2B, ATM, ATMIN, ATP11B, ATP8A1, ATXN1L, BAZ1B,
BBX, BCLAF1, BCOR, BDP1, BIRC6, BLTP1, BPNT2, BRAF, BRWD1, BTBD1, C5orf24, CAND1, CANX, CAPN7, CAPRIN1, CBX5, CCNT1, CD46, CDKN1B, CELF1, CEP120, CEP350, CHD4, CHD8, CKAP5,
CLCN3, CLTC, CNOT1, CPNE3, CREBZF, CSDE1, CTAGE7P, CTNNB1, CYLD, DCAF16, DCP2, DDI2, DDX17, DDX3X, DDX6, DENND11, DHX9, DICER1, DIP2B, DIS3, DMXL1, DYRK1A, ECPAS, EEF1A1, EIF4B,
ELK4, ERBIN, EXOC2, EXOC8, FAM168B, FAM199X, FAR1, FBXO30, FEM1B, FP325331.1, FRS2, FRYL, FUBP3, G3BP2, GABPA, GCC2, GNA13, GOLGA4, GPBP1L1, GPR174, GSK3B, GTF2A1, GTF2I, HAPSTR1, HAUS6,
HEATR1, HECTD1, HELZ, HNRNPA1, HNRNPC, HNRNPK, HNRNPR, HNRNPU, HSD17B4, HSPA13, ICE1, IPMK, IPO7, IREB2, IRS4, JMJD1C, KAT6A, KDM3A, KDM3B, KDM5A, KDM7A, KIAA1143, KIF5B, KLHL24, KPNB1,
KRR1, LMAN1, LNPEP, LONP2, LPGAT1, LRBA, LRPPRC, LRRC58, MACF1, MAP3K1, MAP3K2, MAPK1, MBTD1, MCMBP, MED13, MED13L, MEX3C, MKLN1, MORC3, MTCYBP16, MTPN, MYCBP2, MYSM1, NDUFAF7, NEK4,
NEMP1, NHLRC2, NIPBL, NR2C2, NRAS, NRSN1, NSD1, NSD3, NUCKS1, NUDT21, NUFIP2, NUP133, NUP153, NUP205, NUP58, OGA, OPA1, OSBPL8, PAN2, PANK3, PCF11, PCNP, PCNX1, PDS5A, PHF10,
PHF3, PIK3C2A, PIKFYVE, PKN2, PLEKHA8, PPP1CC, PPP1R15B, PPP4R2, PPP4R3A, PRKAR1A, PRKDC, PRR14L, PTAR1, PTBP3, PTP4A2, PTPN11, PUM1, PURB, QKI, QSER1, RAB14, RABEP1, RAD21, RALGAPB, RANBP2,
RAP2A, RB1CC1, RBM12, RBM12B, RC3H2, RESF1, REV1, RFX7, RIF1, RLIM, RNF169, RP6-24A23.6, RPRD1A, RYBP, SACS, SCAF8, SDE2, SECISBP2L, SELENOI, SEPTIN2, SERBP1, SETD2, SETX, SF3B1, SFPQ,
SLAMF1, SLC44A1, SLC71A1, SLK, SMAD4, SMAD5, SMARCA5, SMC4, SMCHD1, SMG1, SOCS4, SP1, SP3, SPAG9, SPCS3, SPEN, SPOPL, SRSF1, ST13, STRN, SUDS3, SYNCRIP, TAB2, TAOK1, TASOR,
TASOR2, TLK2, TM9SF3, TMPO, TNKS, TNKS2, TNPO1, TOMM20, TPR, TRIP12, TSPYL2, UBA2, UBE3C, UBFD1, UBQLN1, UBR5, UBXN7, UHMK1, URB2, USP24, USP34, USP37, USP7, VCPIP1, VPS13C,
WAC, WAPL, WDFY3, WDR26, WDR82, WNK1, XPO1, XRCC2, XRN1, ZBED6, ZBTB37, ZC3H11A, ZDHHC20, ZFP91, ZKSCAN8, ZMYM4, ZNF107, ZNF146, ZNF207, ZNF217, ZNF337, ZNF664, ZNF678, ZNF770

Gene list: ZNF24 human tf ARCHS4 coexpression
